respiratory growth: absent (calcium dichloride | ethanol)
Saccharomyces cerevisiae S288C, Saccharomyces Genome Database phenotype annotations

Parent terms: is a respiratory growth: absent

Genes whose perturbation gives this phenotype (1):
- VMA6 (H(+)-transporting V0 sector ATPase subunit d): null, classical genetics, pH 7.5 PMID:24860096
